Organism: Saccharomyces cerevisiae S288C
Source: Gene Ontology annotations
Aspect: biological process
Evidence codes: IBA biological aspect of ancestor; IEA electronic annotation; IMP mutant phenotype; ISS sequence or structural similarity

Genes annotated directly (1):
- GUA1 (GMP synthase (glutamine-hydrolyzing)): involved in, IMP PMID:20980241; IEA; ISS; IBA

Genes annotated directly: involved in, IEA (4):
IMD2 IMD3 IMD4 SNZ2

Further genes annotated to more specific terms (8):
YNK1, XPT1, RNR4, RNR2, RNR1, RNR3, HPT1, GUK1

GO term: GMP biosynthetic process
The chemical reactions and pathways resulting in the formation of GMP, guanosine monophosphate.
Identifier: GO:0006177
Synonyms: GMP anabolism; GMP biosynthesis; GMP formation; GMP synthesis
Parent terms: is a purine ribonucleotide biosynthetic process; is a purine ribonucleoside monophosphate biosynthetic process; is a GMP metabolic process
Child terms with annotated genes: GMP salvage (2); 'de novo' GMP biosynthetic process (10)
